acetylcholine biosynthetic process
Mus musculus, Gene Ontology annotations

The chemical reactions and pathways resulting in the formation of acetylcholine, the acetic acid ester of the organic base choline.

Identifier: GO:0008292
Synonyms: acetylcholine anabolism; acetylcholine biosynthesis; acetylcholine formation; acetylcholine synthesis
Parent terms: is a acetylcholine metabolic process; is a biosynthetic process
Aspect: biological process
Evidence codes: IBA biological aspect of ancestor; IDA direct assay; IEA electronic annotation; IMP mutant phenotype; ISO sequence orthology; ISS sequence or structural similarity

Genes annotated directly (3):
- Slc5a7 (solute carrier family 5 (choline transporter), member 7): acts upstream of or within, IMP (occurs in brain) PMID:15173594 | involved in, IDA PMID:11709061; IMP PMID:15173594; IBA; ISO; 1 more
- Chat (choline O-acetyltransferase): involved in, IBA; ISO
- Slc44a4 (solute carrier family 44, member 4): involved in, ISS; IEA; ISO
